Gene list: heart septal defect
Species: Homo sapiens
Database: Harmonizome dataset DISEASES Text-mining Gene-Disease Association Evidence Scores
Set type: disease
Association: gene-disease associations from automated text-mining of biomedical literature
Measurement: association by text-mining

Genes (470):
GATA4, NKX2-5, TBX5, TBX1, CRELD1, ZFPM2, CFC1, CLNK, NMT1, TBX20, GATA6, CLTCL1, SLC35B2, BMP10, TNNI3, ISL1, PTER, NPPA, F5, TLL1, UNCX, DEFB135, BLVRA, MEF2C, KLF10,
MECOM, KCNJ13, GOLPH3, EVC, HIC2, PTCH1, HOMEZ, NOTCH1, COX16, RBM10, DEFB134, CA5B, PITX2, MYL12B, ZIC3, GDF1, MYH6, UBTD2, MESP1, ECI1, ZNF74, HAND1, ATRNL1, VANGL2, EXD2,
BCOR, ADO, HIRA, HAND2, CPB1, IPPK, HEY2, STX18, CITED2, PLAT, NFATC1, ADAM21, SUSD6, ELMOD2, SLC39A9, F2, TBX3, MTHFR, SOX4, PTF1A, PPP1R14C, TBX2, ACP6, LIMS1, MEGF9,
SLN, POLL, ADAM19, G6PC3, FBXW4, SNRPA1, RMND5A, TUBA8, DCAF5, APEX2, FBXW11, SLC8A3, GJA5, MYH10, SERPINC1, PCDH18, BMPR1A, TOP3B, CCNL2, CPLX4, ATP2B2, JAG1, CNTN4, EDN1, B3GAT3,
GALNT16, TNNT2, MSX2, PRKAB2, SLC36A3, POPDC1, SYNJ2BP, TARP, TBX6, MSX1, DHCR7, FGF8, EVC2, FBN2, PTPN11, NPPB, MYH4, BMP4, RAB43, MNX1, HCN4, RANBP17, ACTC1, DVL2, BARX1,
CKAP2, HES5, FOXF1, IRX4, MCM8, GJA1, HOXC9, MED13L, NR2F2, TMOD1, BMPR2, F8, LRRN1, GRAP, GLRB, MRTFB, ATE1, PCSK6, MTRR, PLXNA2, PINX1, F12, FOXC1, SRGAP2, DDX39A,
LMBRD1, SLC19A1, MID1, ARID2, F3, NSD1, HNF1B, CASZ1, FOXD3, PAGE5, CELF4, MYH7, NEBL, TGFBR1, ASXL2, ZFPM1, KIF27, INVS, SPOCK1, SETD7, WNT1, SOX11, SMOC1, ALB, TNNI2,
RFX6, YME1L1, BIN2, DHDH, ATRN, DVL1, PRAMEF10, MYOCD, PROS1, ERAS, DCAF17, FBXO8, MAN2C1, NEIL2, CPLX1, PGRMC1, TSPYL2, LEFTY1, SNAPIN, SLC27A4, NIPBL, RPIA, CRKL, ERH, SIVA1,
DCT, PBX2, CDC45, ACADM, IL10, USO1, GTF2IRD1, FABP3, GPX7, NODAL, DTNA, STRADA, PBX3, ABCC8, SRSF5, SRGAP3, PLN, NDST1, LTBP4, HGS, CHD7, SHH, FOXH1, NOTCH3, LRCH4,
NR2F1, CHM, RMI1, STPG1, GPR132, GIN1, F7, SALL4, SLC30A2, RTN4, APPL1, ACVR2B, RYR2, ACTN1, FOXQ1, MAP6, CACNA1D, ARR3, NOTCH4, SEMA3C, PIDD1, PLXNA1, CS, FLVCR2, AGO2,
PFKL, DVL3, ECE1, NDE1, LRRC38, GNB1L, CHST3, EHMT1, DBH, MIRLET7E, WRNIP1, PAX3, ADRA2B, BIN3, DSCAM, WNT5B, NOTO, ACE, AXL, HSF4, ABCC9, GLI3, PQBP1, FBLN2, BCL9,
NFKB1, SRF, CDON, LCK, MTR, HTR1F, THOP1, TFAP2B, AURKAIP1, WRAP73, ACVRL1, CA2, RRBP1, BMP5, PDS5B, SKP1, NPAT, NOX5, FCN3, SHOC2, RBFOX1, IGF1, SMC1A, CLCA4, TEF,
GATA5, KLHL17, THBS4, MDH2, FLNA, SLC9A6, POMP, SERPINE1, OR10T2, KCNJ11, MDH1, SMC3, PLAGL1, NTRK3, PABPC1, IL6, RERE, SCO2, NDUFS7, UBQLN1, STK4, SHF, CLCA2, DICER1, INS,
IGBP1, HRAS, HHIP, GRB10, BCAR1, RAD21, TLX3, NPHP4, GJC1, BAGE2, ACAP3, FBLN1, TNC, IGLV3-10, SLC50A1, NOG, HDAC8, CD3E, CBS, S1PR3, TNF, IKBKG, ZIC2, GOT2, PRIMA1,
MKKS, PRB3, ACVR1, OR6B2, FDFT1, NEDD4L, NEDD4, MAVS, CACNA1B, PPP1R12A, ACOT13, GREM2, SPRY1, FGF9, PDGFC, CLCA1, CACNA1C, MYF5, TREX1, AIP, JMJD6, HEY1, GRIA2, LRP6, ITGA2B,
FICD, GPC3, CHD1L, SNAI1, STAB2, ITPR1, CALCA, TIMP4, FOXP1, SSR1, FGF10, TFAP2A, ATRX, ID2, ROCK1P1, BANF1, HDAC4, HDAC3, ELN, EP300, ROCK1, LIG3, A1BG, SRI, CDH5,
FOXP2, RSPO1, ABO, PDZK1IP1, WAPL, FHL1, TAGLN, CHST14, NANP, B3GAT1, CYB5A, CHRNA7, SOX17, NDRG2, BRAF, DGCR8, CDK11A, SDC2, TFPI, G6PC2, EPHB3, MATN3, CREBBP, KRT83, MAN1A1,
HOXA1, IARS1, GZMM, AKAP13, NRGN, MMP9, HNRNPK, RGS4, MYEF2, RYR1, PTPRN2, WDFY2, HOXD13, ASPH, ARHGEF16, SBDS, ACAN, CLDN16, PDLIM1, EED, RBFOX3, MEGF6, GRB2, CTF1, CKAP5,
HAS2, HHEX, MED12, UBR5, TRIM37, CR2, F10, CKM, CASQ1, RUNX1, TGFBR2, MYOG, LCT, AGTR1, AGL, HPGD, TRPV6, SIX3, STAT2, ARID1A
